PD218080
Homo sapiens, Probes & Drugs

Targets (12):
- ADORA2A (adenosine A2a receptor): cellular pActivity 5.83
- ADORA2B (adenosine A2b receptor): cellular pActivity 6.54
- ALDH1A1 (aldehyde dehydrogenase 1 family member A1): biochemical pActivity 4.95
- FFP: biochemical pActivity 4.85
- GAA (alpha glucosidase): biochemical pActivity 4.55
- HPGD (15-hydroxyprostaglandin dehydrogenase): biochemical pActivity 4.55
- IMPA1 (inositol monophosphatase 1): biochemical pActivity 4.9
- KMT2A (lysine methyltransferase 2A): biochemical pActivity 4.55
- MAPT (microtubule associated protein tau): biochemical pActivity 4.6
- MEN1 (menin 1): biochemical pActivity 4.55
- PKM (pyruvate kinase M1/2): biochemical pActivity 5.85
- RORC (RAR related orphan receptor C): biochemical pActivity 4.9
